decreased protein localization to kinetochore during mitotic M phase
Schizosaccharomyces pombe, PomBase single-locus phenotype annotations

A cell phenotype observed in the vegetative growth phase of the life cycle in which the localization of a protein to the kinetochore of a chromosome is decreased during mitotic M phase

Identifier: FYPO:0005215
Synonyms: decreased protein localisation to kinetochore during mitosis; decreased protein localization to kinetochore during mitotic nuclear division; reduced protein localization to kinetochore during mitosis
Parent terms: is a decreased protein localization to kinetochore during vegetative growth; is a abnormal protein localization to kinetochore during mitotic M phase
Child terms with annotated genes: decreased protein localization to kinetochore during mitotic spindle assembly checkpoint signaling (5); decreased protein localization to kinetochore during mitotic metaphase (4); decreased protein localization to kinetochore during mitotic prometaphase (6)

Genes whose perturbation gives this phenotype (6):
- ndc80 (protein Ndc80): ndc80-NH12 (amino_acid_mutation, Not assayed or wild type, microscopy) PMID:23427262
- alp14 (microtubule polymerase alp14): alp14delta (deletion, microscopy) PMID:12426374
- mis19 (protein Mis19): kis1-1 (amino_acid_mutation, Not assayed or wild type, microscopy) PMID:25375240
- nuf2 (protein Nuf2): nuf2-1 (unknown, Not assayed or wild type, microscopy) PMID:15930132
- cdc13 (G2/M B-type cyclin Cdc13): cdc13-M7 (amino_acid_mutation, Not assayed or wild type, cell growth assay) PMID:20739936
- cnp3 (centromere protein): cnp3-T28E (amino_acid_mutation, Not assayed or wild type, microscopy) PMID:29180432

Further genes annotated to more specific terms (10):
- ark1 (aurora kinase)
- bir1 (survivin Bir1)
- bub1 (protein kinase Bub1)
- bub3 (mitotic spindle checkpoint WD repeat protein Bub3)
- dis1 (TOG/XMAP215 microtubule plus end tracking polymerase Dis1)
- mad1 (mitotic spindle checkpoint protein Mad1)
- mad2 (mitotic spindle checkpoint protein Mad2)
- mad3 (mitotic spindle checkpoint protein Mad3)
- mph1 (dual-specificity protein kinase Mph1)
- spc7 (outer kinetochore KNL network protein, KNL-1 family member, blinkin, Spc7)
